Organism: Mus musculus
Source: Gene Ontology annotations
Aspect: biological process
Evidence codes: IEA electronic annotation; ISO sequence orthology

Genes annotated directly (3):
- Egf (epidermal growth factor): involved in, IEA; ISO
- Erbb3 (erb-b2 receptor tyrosine kinase 3): involved in, IEA; ISO
- Nrg1 (neuregulin 1): involved in, ISO

Further genes annotated to more specific terms (227):
Abat, Abcc8, Abr, Acsl4, Acvr1c, Ada, Adipoq, Adora1, Adra2a, Adra2c, Adtrp, Agtr2, Anxa1, Anxa5, Apoe, Asic1, Atp5pf, Atp9a, Bcr, Braf, C9orf72, Cartpt, Cbarp, Ccn3, Ccr2,
Cd200, Cd300a, Cd74, Cd84, Cdk5, Ceacam1, Chga, Cnr1, Crh, Crhbp, Crhr1, Crhr2, Cry1, Cry2, Cyp4f15, Cyp51, Dph3, Drd2, Drd3, Drd4, Edn1, Edn2, Edn3, Entpd1, Eny2,
Epha5, Erp29, F2r, Fam3d, Ffar4, Fgf23, Fkbp1b, Fmr1, Foxf1, Foxo1, Frmd4a, Gabbr1, Gck, Ggcx, Ghrl, Ghsr, Gja1, Gnai1, Gnai2, Gnao1, Gnaq, Gnaz, Gpr39, Grm7, Hadh,
Hc, Hdac1, Hmgcr, Hmox1, Hrh2, Hrh3, Htr1a, Htr1b, Htr6, Htr7, Idh2, Idua, Ifnb1, Igfbp3, Il11, Il12a, Il12b, Il13ra2, Il1b, Il1rapl1, Il1rn, Il6, Inha, Inhbb, Ins1,
Ins2, Irs1, Jagn1, Kalrn, Kcnb1, Kcnj11, Kcnj6, Kcnk9, Kcnq1, Klf7, Lep, Lgals9, Lif, Madd, Maob, Map4k4, Midn, Mtnr1a, Mtnr1b, Mup1, Mup11, Mup2, Mup3, Mup4, Mup5,
Myo5a, Nckap1l, Ndufaf2, Neo1, Neurog1, Nf1, Nmb, Nmu, Nmur1, Nos1, Notch1, Npff, Npsr1, Npvf, Npy1r, Npy2r, Npy5r, Nr1h3, Nucb2, Oprk1, Oprm1, Osm, P2ry1, P2ry12, Pde1c,
Pde3b, Pde4c, Pde8b, Pfkl, Pim3, Pnkd, Pou5f1, Pparg, Ppp1r9a, Ppp3ca, Prkg1, Prkn, Psmd9, Ptger1, Ptger2, Ptger3, Ptger4, Ptgs1, Ptpmt1, Ptpn11, Pyy, Rab11fip1, Rab11fip3, Rab11fip5, Rab33b,
Rab7, Rabgef1, Rap1a, Rap1b, Rest, Rhbdf1, Rhbdf2, Rptor, Rsad2, Sct, Septin5, Sergef, Sirt1, Sirt4, Slc30a1, Smcr8, Snca, Spi1, Spx, Srcin1, Srebf1, Srrm3, Stk39, Stxbp3, Stxbp5l,
Syt1, Syt11, Syt4, Sytl4, Tacr2, Tbc1d1, Tcp11, Tff2, Tifab, Tnf, Tnfrsf1a, Tnfrsf1b, Trh, Trim9, Tspo, Ucn, Ucn2, Ucp2, Uts2, Vamp3, Vamp8, Vps4b, Vsnl1, Wdr41, Wnk1,
Wnk3, Wnk4

GO term: negative regulation of secretion
Any process that stops, prevents, or reduces the frequency, rate or extent of the controlled release of a substance from a cell or a tissue.
Identifier: GO:0051048
Synonyms: down regulation of secretion; down-regulation of secretion; downregulation of secretion
Parent terms: is a regulation of secretion; is a negative regulation of transport
Regulates: negatively regulates secretion
Child terms with annotated genes: negative regulation of peptide secretion (80); negative regulation of gamma-aminobutyric acid secretion (6); negative regulation of icosanoid secretion (5); negative regulation of renal sodium excretion (1); negative regulation of gastric acid secretion (5); negative regulation of mucus secretion (6); negative regulation of pancreatic juice secretion (5); negative regulation of bile acid secretion (1); negative regulation of secretion by cell (206); negative regulation of saliva secretion (2); negative regulation of defecation (2)
